Organism: Homo sapiens
Source: Enrichr library Rummagene transcription factors
Set type: gene sets mined from supplementary tables of open-access papers
Resource: https://rummagene.com/

Genes (44):
ABTB1, AQP9, ATP6V1B2, BCL6, CFLAR, GAB2, GAB4, GCA, HLX, IFNGR2, LYN, MSL1, MSRB1, MXD1, NADK, NAMPT, NCF2, NCF4, NDEL1, NFIL3, NRBF2, NUMB, PFKFB4, QPCT, RALB,
RBM47, RGS2, RHOG, RNF130, RNF149, ROPN1L, S100A11, SLC2A14, SLC2A3, SORL1, SRGN, ST6GALNAC2, STAT3, STX3, TALDO1, THOC5, TLR8, TM6SF1, TNFRSF1A

Gene list: PMC9510835-Table 2.docx-9-CEBPB CEBPB
Study: PMC9510835
